regulation of peroxisome size
Caenorhabditis elegans, Gene Ontology annotations

Any process that modulates the volume of a peroxisome, a small, membrane-bounded organelle that uses dioxygen (O2) to oxidize organic molecules.

Identifier: GO:0044375
Parent terms: is a regulation of cellular component size
Aspect: biological process
Evidence codes: ISS sequence or structural similarity

Genes annotated directly (1):
- prx-11 (Peroxisomal biogenesis factor 11): involved in, ISS PMID:12665560
